Transcription factor: E2F1 (E2F transcription factor 1)
Organism: Homo sapiens
Source: ChEA3, ReMap ChIP-seq library
Content: genes near the strongest ChIP-seq peaks of the factor, merged over experiments

Putative targets (1454):
JUNB, MIR5684, PRDX2, RNASEH2A, CIRBP, MIDN, MALAT1, NEAT1, CIRBP-AS1, ATP5F1D, H4C5, H2AC7, H2BC7, H3C4, CREB3L4, MIR6737, GABARAP, PHF23, SLC39A1, MIR612, CBARP, NEK8, TLCD1, H2BC8, SNORD4B,
H2AC8, SNORD42A, H3C2, H4C9, H4C2, SNORD4A, H2AC4, CRTC2, DVL2, SNORD42B, H2AC11, FAM174C, H2BC11, MRPL24, ELP5, FIBP, BORCS6, RPL23A, HNRNPF, CCDC85B, H2BC12, H2AC12, CTDNEP1, MIR3143, H4C1,
RAB34, TRIM7, PRCC, H4C4, H3C6, H3C1, SNORD3J, RAD23A, HOXA7, CTSW, TMEM107, LINC01962, HOXA10-AS, MIR196B, PER1, PFN1, EFEMP2, ENO3, AURKB, MIR661, SNORD118, HOXA3, MIR6515, TFAP2A-AS1, VAMP2,
H2BC15, H2AC15, H4C12, GADD45GIP1, MIR23A, JMJD8, MIR27A, TFAP2A, PIDD1, RPLP2, MIR24-2, SNORA52, TRIM41, CALR, MIR4638, ISG20L2, PNPLA2, H1-1, AP1S1, JTB, METTL25B, MCM7, AP4M1, STUB1, MIR4653,
HOXA6, H2BC3, H4C11, H1-5, ID3, FOSL1, TBC1D17, WDR24, CKS1B, CNPY4, SHC1, H3C11, MIR4258, TAF6, FBXL16, H2AC16, RNU7-1, CRACR2B, TBL3, PTPN6, H4C13, PTOV1-AS2, H1-3, C12orf57, H3C3,
PNKP, MIR324, AKT1S1, H2AC14, H2BC14, H4C8, METRN, HOXA9, VGF, NOXO1, GFER, RHBDL1, FLAD1, SCYL1, H3C10, CD151, MDM2, CFL1, RNF151, MIR6883, ARHGDIA, SNORA78, SNHG9, HYAL2, RPS2,
TUSC2, PTMA, H4C6, H3C8, PROCA1, H2BC10, H2AC13, MIR4749, RHOT2, H2BC13, FARSA, SNORA64, ANTKMT, SLC25A11, PPP1R14B, DAND5, SNORA10, RNF167, IER2, CTDSP1, STX10, MIR21, MIR106B, MUS81, MIR93,
P4HB, MIR1244-1, MIR25, HOXA5, DLG4, SYNGR3, DENND4B, H3C7, PTOV1-AS1, H4C7, H2BC9, NOL3, LENEP, PLCB3, H2AC17, H3C12, H2BC17, PTOV1, HSF4, FKBP2, RASSF1-AS1, MIR26B, TRAF4, EMD, HOXC9,
MBLAC1, RNU6-450P, MAZ, H2AX, FLNA, CLDN7, LINC00324, SPAG7, ZBTB7B, TRADD, ID1, MIR196A2, NDUFB10, FBXL8, HOXC-AS2, MNT, FARSA-AS1, HYAL1, HOXC6, SKIDA1, MLLT10, NEMP1, MIR3193, CDC25B, CENPB,
COPS6, BEST2, SLC25A22, WDR90, TRIM28, NAB2, CHMP2A, RN7SL525P, PLEKHG2, IRF2BP2, MIR6807, PYGO2, C2CD2L, MIR4530, HOXC-AS3, ADM, HES1, HOXA10, HOXC10, CIC, PANO1, MIR6864, HOXC-AS1, FASTK, ACADVL,
PRRT2, RASSF1, ZNF692, PSENEN, U2AF1L4, ALYREF, GPR137, ZMYND10-AS1, UBE2M, ANAPC11, RPL3L, MZF1-AS1, MIR6865, HAGHL, CCDC78, IGFLR1, TMUB1, ZFP36, MIR6787, ACTG1, RPL10, CLDN9, MARCHF9, ERF, BAHCC1,
SOX12, CDK4, AMPD3, LIN37, ZBTB45, NFIC, ANKRD13B, RAB13, SCO2, RNU7-26P, CD68, SNORA67, SNORA48, SNORD10, CCND1, HMBS, KLF10, JUN-DT, AGAP3, JUN, EIF4A1, TNFRSF12A, CLDN6, CCDC106, MIR4750,
ESYT1, ZC3H10, MIR200CHG, MPDU1, HYAL3, NAA80, VEGFB, SAMD1, BBC3, GADD45B, PAGR1, ZNHIT2, MIR200C, LINC01730, CYC1, TOB2, RPL41, POLR2L, ZNF487, GREP1, ESRRA, HOTAIR, H2BC6, RHOF, NANOS3,
B3GNT9, TSPAN4, SNORA70, GIT1, MIR141, LRRC14, TFAP4, RECQL4, BAD, BCKDK, LINC01089, MIR4740, HDGF, SETD1B, THOC6, DPAGT1, SPEF1, MIR3188, ZNF581, TYMP, MATCAP1, HCFC1R1, ZNF580, JUND, HMGA1,
NCAPH2, MRPL49, FAU, LINC01775, LMF2, MAF1, TM7SF2, AGAP2, CBX8, GANAB, HES7, HOXA11-AS, DNAJC4, PLP2, CATSPERZ, RN7SL215P, MTA2, SBF2, MIR6835, CSKMT, C11orf98, NPB, SNORA57, SNORD96A, TUBB4B,
C19orf67, SLC16A3, ZMYND10, GPAA1, SNORD95, ATN1, SNHG1, SLC3A2, MIR6850, INTS5, SNORD25, HOXC11, SNORD28, SNORD27, SNORD26, SNORD30, RPL8, MIR3190, SNORD22, SERPINE1, SMAD7, LRRC24, ZNF34, ZNF3, HOXA11,
VKORC1, H1-2, GPS2, MGAT4B, CIMAP1B, ANXA2R, U2AF2, KCNK4, GSK3A, PKMYT1, TUT1, SQSTM1, SLC50A1, SLC34A3, UQCC3, EFNA2, MIR4754, ROM1, FBXL18, KAT8, RPS5, WDR6, EML3, SPEN, NRSN2,
HOXA4, PIP4P1, ADAM15, CYSRT1, RNF224, TRMT112, PRDX5, IFRD2, TSPAN31, ZNF784, NRSN2-AS1, WDR74, RNU2-2, CDK5, EFNA1, MIR6782, WDR97, FSCN2, ESRP2, MSL1, MIR5695, LBHD1, C8orf82, KCTD2, RNF208,
PRICKLE3, EIF5A, RNF225, MEIS2, GP1BA, ZNF672, SLC33A2, SHARPIN, RN7SL395P, RNU6-362P, NDOR1, DCST1-AS1, TMEM203, CCDC9, MCRIP2, B3GAT3, HSPB6, DVL3, SCARNA12, PROSER3, MIR6847, HOXA-AS3, KIF22, DDA1, MIR425,
E2F2, NDUFAF3, TPRN, TNRC18, SLC2A4, HOXC8, DPM3, PLEKHH3, ABHD8, METTL26, MVP, MIR191, TMEM230, DDIT4, MYC, FAM89B, SYCE2, LMNB2, UBTF, ZNF837, PBXIP1, ZNF517, CYP27B1, DDIT4-AS1, SLC4A2,
TRPT1, MIR5689HG, TMPO, ZNRD2, ZNRD2-DT, FOSL2, LINC02560, SOX15, KLF16, IRF2BPL, PCNA, RPS27, PHF13, LRRC23, CEND1, TMPO-AS1, BRMS1, NUDT22, ZNF584, PIH1D1, CDS2, CYB561D2, ALDH16A1, EXOSC4, RACK1,
DALRD3, APEX1, B4GAT1, LINC00899, OSGEP, E2F1, TPI1, ALOXE3, LINC00518, ATXN7L3, NPRL2, YBX2, RNU6-384P, EHBP1L1, THAP11, MRPL58, MIR1199, NECAB3, TMSB10, FOS, PSME1, FITM1, PNP, KLHL21, HMGN4,
NRL, MIR6088, MAGIX, APOLD1, CASC11, PLA2G15, PRR34-AS1, MIRLET7BHG, RUSC1-AS1, PRR34, SLC38A2, CIMIP2A, NUTF2, TRABD2A, DCAF11, ZNF213-AS1, RIN1, PRSS53, C11orf68, TMEM179B, CNN2, NR4A2, DRAP1, ATP6V0B, MISP3,
HR, PHPT1, EFNA4, EEF1AKMT3, RUSC1, MIR6748, ZFP36L2, TMEM223, RDH5, TAFAZZIN, ACTL10, THBS1, SLC27A5, MIR6514, CENPT, SEPTIN1, LINC01126, PKN3, SENP3-EIF4A1, MIR6751, PHB2, RN7SL573P, LINC01977, PCYT2, MIR6768,
MIR6773, EMG1, STX5, CD63, SMIM29, ABHD15, MYO1C, CDKN2B-AS1, MAFG, MILIP, CCNL1, LTBP3, CDKN2A, FOSB, MYL6B, DNASE1L1, ALDOA, UBXN1, EMC9, MAMDC4, SERTAD3, CDKN1B, TEDC2, UBC, ABHD17A,
GPT, CDT1, ANO8, B4GALT2, NTN3, GTPBP3, PA2G4, HSP90AB1, DCST1, DCST2, SENP3, C19orf73, LINC02453, MIR5188, PPFIA3, NEURL4, METTL1, SIRT7, ENO2, SIX5, MIR1229, BMI1, HSPB1, ZNF48, ANP32E,
STPG3, TAF6L, ABCA7, NELFB, GET3, CLCF1, STPG3-AS1, DPH2, DGKH, ZFP36L1, RNU2-17P, EXOC3L1, TEDC1, CCDC107, PPP4C, ZNF598, AP5S1, E4F1, RNU6-1238P, RNU6-2, TP53I13, DM1-AS, NPW, ITGA7, BLOC1S1,
KMT2B, MIR1469, NAT16, ING1, CNTNAP1, FLYWCH2, ADAMTSL4-AS1, TMEM259, AJM1, AP2M1, ZNF771, ATP5PD, MZF1, CARS2, ZNF213, CAMK2N2, RN7SL600P, USP5, MYL6, TRIR, CDCA3, SET, MCL1, SIN3A, POLR2G,
MIR7703, CRIP1, C20orf144, IQCN, SSNA1, ANAPC2, FAM174B, MIR4647, LIN7B, PARD6B, ZNF865, PUSL1, PGP, RPS16, MIR92B, TRIM47, NXF1, TBC1D24, TRIB3, NQO2, SUPT5H, LINC01011, C8orf58, EEF1G, MIR636,
RN7SL473P, H2BC5, C14orf93, SIGMAR1, FDPS, JADE1, GALT, SRSF2, MFSD11, ACAP3, HNRNPL, VPS11, MUC1, WFIKKN1, RNU6-118P, REEP4, SLBP, TRIM65, MLX, ATRIP, DIDO1, CCR10, BCL2L12, SMARCD2, IRF3,
SYVN1, GID8, HSPA2, COMMD3-BMI1, APRT, LINC02288, DBP, SDC4, ZNF503, RN7SL22P, ABHD14A-ACY1, SPSB2, PCBP4, C22orf39, SAMD11, PRKACA, MYL11, TBX6, PAQR4, SLC35B2, ZNF503-AS2, HIRA, COMMD3, KRTCAP2, FLT3LG,
FIZ1, MIR301B, E2F4, RNF31, MIR130B, F3, RN7SL619P, PIEZO1, IMPDH2, ARL16, TRIM46, CCDC51, ZCCHC3, MIR4505, TMA7, HM13-AS1, TBC1D10B, SOCS3, HGS, BRICD5, PPRC1, PSME2, ACTB, LINC00963, MIR6727,
AGAP2-AS1, HOXC4, ABHD14A, ERCC1, SPATA2L, AJUBA, VESTAR, GASAL1, ZBTB3, MIR5689, SLC11A1, H1-4, DAZAP1, INO80E, TLCD3B, ZNF524, CCAR2, CIAO3, FOXO3, CA9, PSMC3IP, CBX2, NR2F2-AS1, CCDC88B, PHF5A,
H1-10-AS1, CNPPD1, RNA5SP146, DNASE1L2, MOGS, TAOK2, IL11RA, RN7SL219P, LTO1, SLC17A7, RN7SL560P, COASY, METTL23, MRPL53, FLYWCH1, EEF1AKMT4-ECE2, JMJD6, LTC4S, ACO2, HIRIP3, CBX4, ALG3, MIR6786, TNFSF13, LINC01971,
SPRED2, TBC1D10C, SERTAD1, H1-10, GMPS, TBX2, MIR7155, GIGYF1, RAI1, RETREG2, ACY1, CCDC24, LMNB1, BCL2L11, PRR19, ABHD14B, LMNB1-DT, SNORA80C, LAMTOR4, NIBAN2, SYNCRIP, ZNF646, EDF1, NR1D1, ZMYND19,
ZNF668, MRPL12, GCHFR, TGFBR3L, CDKN2C, JADE2, NSD2, USP21, HNRNPA1, AP2S1, KXD1, CBX5, HMGB2, CTCF, CSNK1D, SH3GL1, LINC00184, FAF1, MED29, NR2F2, MAST1, EFNA3, TNPO2, MSRB1, TRIM8,
VIL1, MT2A, PAF1, SIT1, C15orf62, LRRN4CL, ARHGEF39, UFC1, PIGO, ZFAND2B, WBP1, OGG1, YWHAZ, BHLHE40-AS1, PLEC, ZBTB42, RNU6-1337P, RN7SL693P, TMEM210, NOC2L, SNAPC2, EEF2, LETM1, CA14, LRRC26,
HINFP, BHLHE40, TTC31, ABCB6, RNU2-62P, C19orf25, GAMT, CHAF1A, SYS1, RPL18, PRSS8, SPHK2, MIR3621, KLHL17, CDR2L, CCDC142, TAF5, ASIC3, THAP3, CYB5D1, TUBG2, UBA52, YPEL3, PAFAH1B3, TPM1-AS,
MRPL38, SYS1-DBNDD2, MIR4292, NUDT18, MIR1282, LINC02166, CFAP119, SLC1A5, DLEU2, CXXC5-AS1, MIR4492, P4HTM, PTPMT1, PRR7-AS1, CCDC183-AS1, MRPL34, CELF1, NDUFS3, TTC9C, HNRNPUL2-BSCL2, RABL6, HNRNPUL2, UBALD1, PPP1R3E, PRMT1,
MGRN1, SYP-AS1, RNF40, SDF2L1, KRI1, IRS1, NDUFAF6, TMEM88, DEDD, PDF, HPDL, MAP2K7, TLE3, ARID3C, SNX33, TMUB2, PRR7, SF1, TOR4A, QTRT1, HYPK, ARRB2, BCL2L2-PABPN1, MIR1915HG, ASB16-AS1,
RRM2, CCNE2, FN1, LINC01431, ZNF446, UBE2G2, GATD1, STOML2, ZNF789, C1orf54, IMP3, ETV2, NKTR, MIR762, LINC01424, LAGE3, SCAF1, MIR6747, RPL13A, RN7SL2, RARA, ARHGAP45, CASC3, SERINC4, TMEM129,
BCL7C, ATP5MF, MIR3619, C1orf35, ATP5MF-PTCD1, PTCD1, MIR1908, ZNF367, TACC3, SNORD37, EIF2B5, APH1A, VPS9D1-AS1, TONSL, ACOXL-AS1, ZBTB25, MTX1, ZCWPW1, CDKN2D, CXXC5, POLR2E, INO80B-WBP1, AKT1, REEP6, GEMIN7,
PCSK4, UPK2, MARK4, SEC22C, SPIRE2, MEPCE, INO80B, PPOX, MIR181C, TUFM, SNAPIN, HOMEZ, MRPL55, PYCR1, ACAP1, UBL4A, SH2B1, BICDL2, HNRNPU, MIR1915, THBS3, LDB1, PPP1R13L, BCL9L, POLR1G,
CTF1, RBM42, SERPINB6, TSEN54, LSMEM2, FANCG, HCG11, SNX32, MIR639, FANCA, MIR181D, ABHD15-AS1, ISG15, TMEM115, HES4, SYP, LLGL2, DNAJB1, BCL2L2, ZNF764, PKLR, CD72, RTBDN, KCTD15, ADISSP,
FTSJ3, CASKIN2, SACK1E, ZNF296, MAP3K6, BFSP1, PPIL2, SERBP1, CRIP2, LINC01569, MIR7111, RPL10A, DSTN, HSD17B1, ZNF263, CA11, MIR4721, TONSL-AS1, LINC00921, DMPK, PPP1R37, RALY, NMT1, RRAS, C20orf96,
ZBTB1, GEMIN7-AS1, CHMP4A, GZF1, TRAPPC9, RALY-AS1, RPS15, PIM3, MIR6893, RN7SL262P, RNU11, SGSM2, TSR1, NAA38, ALDH3B1, LTBP4, MGAT1, KREMEN2, SS18L2, CHD3, MDP1, CRABP2, PPP1R27, ZNF629, NFKBID,
REXO1, RNA5SP473, DDX39A, HCST, SH3BP5L, TBX2-AS1, KLHDC7B, GPX4, ILF3, USP39, PACSIN3, ZNF688, LINC02875, PELP1, IER5, DCTPP1, SMCR2, SMARCC2, TMEM150A, PLEKHN1, ECE2, INTS11, FMC1-LUC7L2, CPTP, TPM1,
SNORD32A, VEZF1, RN7SL652P, SLC23A3, MIR3124, MPV17L2, CAMTA2, VPS28, ARID1A, ZNF497, PPM1G, SLC33A1, ILF3-DT, TMEM238, NXT1, CDKN2B, ECI1, FRMD8, LINC00847, PRDX1, RPL28, WDR5, SSBP4, LINC01220, PXMP4,
MINCR, MIR4257, GNB2, TECR, CDC42EP4, PPM1N, HEIH, SNORD2, SLC10A3, POP7, G3BP1, MIR1248, SNORA81, LUC7L2, SNORA63, SNORA4, VPS26C, SNORD33, EIF4A2, PLXNB1, MIR6800, ZNF276, PPP1R35, MAFK, CS,
HMGN1, CHTOP, SLC25A10, PCBP1, NFKBIE, PSD, NIP7, THEM6, MIR6872, HYOU1, MIR1238, ATOX1, PKM, GDF11, DHX30, PSMC5, COG8, MYADML2, RNU7-140P, UBE2S, CEP95, SNORD34, DLEU1, CTXN1, VPS9D1,
KCNN4, RMDN3, RNU6-993P, MIR4738, SMAD6, UNK, MCRIP1, OXLD1, PSMB5, MLLT11, SNORD35A, SAPCD2, COX6B1, CCDC57, LINC00887, MAP4K2, MIR152, RCC2, MLST8, ZC2HC1C, NR1D2, TMEM109, APC2, HCFC1, HCFC1-AS1,
RN7SL685P, GNG3, MTFP1, TRIM52, CUEDC2, COPZ2, MIR6805, CHD2, CCDC137, UNC93B1, ATG4D, TRIM52-AS1, RN7SKP239, MIR6821, RNU5E-10P, HMOX1, SCAMP4, FTL, TMEM187, RPS21, DPH7, MIR1224, DLX2, FBXL15, MCFD2,
ITPKC, MIR6726, RENBP, MDS2, RNU6-510P, ADAT3, C1orf56, DLX2-DT, FMC1, SF3A3, RN7SL236P, NHSL3, DBN1, KCNK7, CDK2, LGALS1, MIS12, COQ8B, BSCL2, BMF, ADAMTSL4, H3-3B, RNF215, UFD1, C2orf68,
SRSF1, ARRDC1, RN7SL541P, LSM4, MIR6745, MRPL40, MIR4648, ZNF747, FHOD1, MAFF, SLC29A2, ZNF324, CD248, CDC45, MFAP1, DERL2, HEXIM1, TEAD3, UAP1L1, SUMO3, TAF12-DT, RPRD2, MIR3175, RNU6-564P, PRR14,
PABPN1, SYTL1, BCL6B, NKIRAS1, DDX5, MIR497HG, TAF12, POLR2H, CLCN2, CDK10, ARID2, SEMA3B, CDHR2, MIR3917, TSSK4, MIF4GD, FBXO5, SMARCC1, BRPF1, SEMA3B-AS1, ZNF205, TAS1R3, MIR497, RN7SL688P, NDUFS8,
CATSPERH, PNRC2, MIR195, CIART, VPS51, KBTBD4, RPL35, PSMD8, RNU6-502P, RPL27, TYROBP, LYRM7, ARPC5L, CPSF1, SNRPD2, QPCTL, ZNF341, ZBTB5, ZNF696, FAM131A, SPACA4, REX1BD, ZFTRAF1, LINC01004, ARFGAP2,
ILF2, SMG9, PCBP1-AS1, KIFC2, DDB2, ACYP1, MEN1, MIR4658, MT1E, LMBR1L, BRAT1, RNF181, MAN1B1-DT, MAN1B1, SNORD91A, TRAF2, GALK1, TSFM, PTCH1, KLHDC3, CAMK1, HMGN2, MIR6827, BACC1, MEA1,
ATG9A, TMEM190, ANKZF1, GATA2-AS1, STMN1, TREX1, MIR5047, MATR3, TUBB, NEDD8-MDP1, COX5A, ZBTB48, SIL1, GMPR2, NEDD8, NRBP1, AKR1A1, PRPF19, SRRM2-AS1, PMEL, RN7SL385P, PFAS, RTN2, MIR3620, USHBP1,
SNORD41, PSMD5, ESYT2, SLC7A6
